Organism: Caenorhabditis elegans
Source: WormEnrichr library Anatomic Associations WormBase 2018
Set type: genes associated with an anatomical structure

Genes (12):
- snf-11 (Transporter)
- unc-46 (Lysosome-associated membrane glycoprotein 5)
- lim-6 (LIM/homeobox protein lim-6)
- egl-36 (Potassium voltage-gated channel protein egl-36)
- unc-25 (Glutamate decarboxylase;Glutamate decarboxylase 1)
- alr-1 (Homeobox ARX homolog alr-1)
- unc-47 (Vesicular GABA transporter)
- flp-22 (SPSAKWMRF-amide 3)
- dop-4 (Dopamine receptor 4)
- smp-1 (Sema domain-containing protein;Semaphorin-1A)
- nhr-67 (Nuclear hormone receptor family member nhr-67)
- sng-1 (Synaptogyrin homolog 1)

Set: AVL(WBbt:0003843)
